FOXN3 (forkhead box N3)
Homo sapiens, ChIP-Atlas target genes

Method: ChIP-seq peaks within 1 kb of the transcription start site, averaged over public experiments; at most 1,000 genes are listed

Genes ranked by mean peak score (360):
PAXBP1, COL6A1, CMSS1, KCNIP4, CRYBB2, ELMOD1, ZMYM3, BAIAP2L2, SLITRK3, YJU2, TNRC6A, PHYH, SPDYE14, SPDYE10, MAP3K12, KRTAP9-6, PLA2G7, SNX16, NAV3, ILF2, SOX5, H4C8, TYR, ELAVL2, FOXJ1,
CYSLTR2, STX6, RHOC, CPLX2, ZNF462, CST9, MTRNR2L2, WBP4, ELF1, FILIP1L, CABIN1, BCL9, MTRNR2L8, LDB2, CSAG3, MECOM, LRGUK, ERAP1, RHOBTB2, RNASE4, ANG, HOXB13, RICTOR, RAPGEF2, MDGA1,
SHOX2, KNL1, ELAPOR1, CFAP276, CFAP418, SLC35F3, NLRP12, HMGN4, LRP2, WDR74, RAPH1, NCOA7, GBA1, TP53I3, OR4F17, CCDC39, WT1, DCT, RABL2B, GTF2H5, RPL26, CRACR2A, CACNG2, PRDM6, OR10G9,
LTA4H, CCDC66, CASC3, INTS5, GPR85, HECW2, LIMD1, LUC7L2, FMC1-LUC7L2, FMC1, ZNF697, PABPC5, GABRA2, CEP126, NEK10, FOXN1, SPATA13, HOXC8, H3C10, BCL6, GABRA4, H3C6, SACM1L, IL1R2, ALMS1,
CRNKL1, CFAP61, FCHSD2, TRPC5, RTL4, QRFPR, DNAJA4, CEP97, MEIS3, UQCC6, DACH1, KLK14, SPAG16, ARMC3, POLR3F, DZANK1, CST8, TBC1D16, CCDC40, ACOX3, WHRN, CFAP43, SPEF2, RABL2A, CFAP58,
HMGA2, KCNH7, PPP2R2C, CELF2, POLR3E, DNAH7, AIFM2, C16orf46, FANK1, DOCK9, CFAP69, KCNH2, SHF, PDE4B, NDP, CEACAM4, RBKS, BABAM2, SLC60A2, ADGB, ZNF430, BASP1, TSGA10, PSG8, C2orf15,
RBFOX3, UGT3A2, CCN1, PCOTH, MIPEP, H2BC8, H2AC8, ADGRG1, SLCO2A1, NPHP1, ZSWIM2, TRPV1, KCNAB2, TP53I11, SHQ1, MTAP, FLI1, MBIP, SLF1, KIAA0825, CFAP221, IFT70A, CFAP206, ZBBX, FAM161A,
STK11IP, MRPS2, PIERCE1, ZNF497, FAM120B, UBXN11, RGPD2, RGPD1, IGSF5, BRWD3, USP17L7, HERC6, CLEC16A, IFT56, ELMOD2, RABGAP1L, API5, NPAS3, LOC102723623, GOLGA6L22, DYNC2I1, ACTN2, BTN3A3, HSPA6, DHRS9,
EPHX2, CCN2, UBN2, SULF1, SERPINB7, ARHGAP24, RAB11FIP2, MEIS2, FTCDNL1, NEK5, ZBTB20, SCML4, LYRM4, FARS2, CRLS1, CFAP53, ATAD3C, RPAP3, SYT8, PDE1A, DYNC2H1, ARAP3, NDUFS7, TASP1, LOC100132202,
KCNJ1, FBXO48, APLF, VOPP1, ANKRD18B, MYO1B, SRFBP1, OR10D3, TMEM106B, WFDC3, GCFC2, DPY19L1, DNTTIP1, PCTP, KRTAP4-6, UBXN2B, INSM2, DNAJC27, POTEH, TTLL5, ERG28, CCDC30, TTC39B, MED23, FBXO33,
EFTUD2, DNAAF19, NBPF1, LURAP1L, KRTAP4-12, ITGA10, ISL1, FAM171B, IFT70B, IGFL2, RDH14, DIS3L2, PLCB1, PKIB, HECTD1, ARL4A, KLF7, GORASP2, CATSPERT, HSPA4L, AHI1, TIMM21, LONRF2, KATNAL1, FBXO15,
SLAIN2, AGPS, PHTF1, KRTAP4-4, PKP4, PHOSPHO2, MFF, ERCC4, CFAP210, CCDC148, WDR35, E2F3, ATP5F1E, ASPH, NCKAP1, KIZ, IPO4, DNAJC10, COQ9, CIAPIN1, PIGF, CRIPT, BTBD3, ARRDC4, FMNL2,
SMC6, RALGPS2, GEN1, PDXDC1, TANK, SNRPF, SEPSECS, NDUFAF6, WDR43, CHN1, SPATA33, DHRS7, JMJD1C, CTHRC1, RBMS1, SPATA4, PRPF40A, FHAD1, BAG2, ATP5MC3, ARL6IP6, WIPF1, MTX2, TTC23L, GMCL1,
ENDOV, ADNP, TTC8, SCFD1, PNPT1, CIMAP3, PCNA, HSF2, DDX18, CDS2, STXBP6, SGO2, PET117, KAT14, GTF2E2, PTPN4, H2BC4, H2AC6, STX7, CDYL2, COCH, UBQLN1, TTC12, PAK5, OGFOD1,
NUDT21, PPP1R14C, SAXO6, PDE4D, CDC7, SEC23A, DIDO1, FERMT1, CHMP4B, MYC
